cellular response to starvation
Homo sapiens, miEAA, miRPathDB GO Biological process mature

microRNAs (48):
hsa-miR-125b-1-3p, hsa-miR-182-5p, hsa-miR-196b-5p, hsa-miR-503-5p, hsa-miR-200c-3p, hsa-miR-128-3p, hsa-miR-4761-3p, hsa-miR-4720-3p, hsa-miR-17-5p, hsa-miR-30b-5p, hsa-miR-199a-5p, hsa-miR-34a-5p, hsa-miR-23a-3p, hsa-miR-4804-3p, hsa-miR-30a-5p, hsa-miR-214-3p, hsa-miR-16-5p, hsa-miR-668-3p, hsa-miR-451a, hsa-miR-19a-3p, hsa-miR-101-3p, hsa-miR-3617-3p, hsa-miR-106a-5p, hsa-miR-29a-3p, hsa-miR-20a-5p,
hsa-miR-9-3p, hsa-miR-208b-3p, hsa-miR-15b-5p, hsa-miR-208a-3p, hsa-miR-494-3p, hsa-miR-448, hsa-miR-148a-3p, hsa-miR-29c-5p, hsa-miR-27a-3p, hsa-miR-582-5p, hsa-miR-331-3p, hsa-miR-15a-5p, hsa-miR-200b-3p, hsa-miR-152-3p, hsa-miR-34a-3p, hsa-miR-96-5p, hsa-miR-205-5p, hsa-miR-5000-5p, hsa-miR-153-3p, hsa-miR-29c-3p, hsa-miR-497-5p, hsa-miR-505-5p, hsa-miR-106b-5p
